Organism: Rattus norvegicus
Source: miEAA, miRWalk GO mature

microRNAs (7):
rno-miR-146a-5p rno-miR-30a-5p rno-miR-30b-5p rno-miR-30c-5p rno-miR-30d-5p rno-miR-30e-5p rno-miR-98-5p

microRNA set: GO0000785 chromatin
